microRNA set: rno04930 Type II diabetes mellitus
Species: Rattus norvegicus
Database: miEAA, miRWalk Pathways mature

microRNAs (6):
- rno-miR-133b-3p
- rno-miR-144-3p
- rno-miR-290
- rno-miR-384-5p
- rno-miR-328a-3p
- rno-miR-133a-3p
